Organism: Homo sapiens
Source: miEAA, GO Annotations indirect mature

microRNAs (173):
hsa-miR-3929, hsa-miR-3187-5p, hsa-miR-4475, hsa-miR-6780a-5p, hsa-miR-6077, hsa-miR-544a, hsa-miR-5693, hsa-miR-3188, hsa-miR-6892-5p, hsa-miR-6771-5p, hsa-miR-3689b-3p, hsa-miR-96-5p, hsa-miR-4482-3p, hsa-miR-4320, hsa-miR-6736-5p, hsa-miR-371a-5p, hsa-miR-30b-3p, hsa-miR-194-3p, hsa-miR-4481, hsa-miR-4537, hsa-miR-31-5p, hsa-miR-661, hsa-miR-4649-3p, hsa-miR-6720-5p, hsa-miR-6883-5p,
hsa-miR-3689a-3p, hsa-miR-4758-5p, hsa-miR-1-3p, hsa-miR-550a-5p, hsa-miR-6823-5p, hsa-miR-6849-3p, hsa-miR-6742-3p, hsa-miR-542-3p, hsa-miR-196a-3p, hsa-miR-214-5p, hsa-miR-30c-1-3p, hsa-miR-219b-3p, hsa-miR-186-3p, hsa-miR-1271-5p, hsa-miR-4433a-3p, hsa-miR-890, hsa-miR-4786-5p, hsa-miR-6884-5p, hsa-miR-939-3p, hsa-miR-382-5p, hsa-miR-101-3p, hsa-miR-373-5p, hsa-miR-1262, hsa-miR-378g, hsa-miR-6788-5p,
hsa-miR-6787-3p, hsa-miR-92a-3p, hsa-miR-4478, hsa-miR-5586-3p, hsa-miR-340-3p, hsa-miR-3190-3p, hsa-miR-383-3p, hsa-miR-4312, hsa-miR-6785-5p, hsa-miR-4252, hsa-miR-144-3p, hsa-miR-4645-3p, hsa-miR-10a-5p, hsa-miR-766-3p, hsa-miR-6512-3p, hsa-miR-889-3p, hsa-miR-4266, hsa-miR-5692a, hsa-miR-6514-3p, hsa-miR-5189-5p, hsa-miR-7151-3p, hsa-miR-3176, hsa-miR-374c-3p, hsa-miR-550a-3-5p, hsa-miR-665,
hsa-miR-599, hsa-miR-1273h-5p, hsa-miR-5701, hsa-miR-1271-3p, hsa-miR-129-5p, hsa-miR-127-5p, hsa-miR-7-5p, hsa-miR-3922-3p, hsa-miR-4738-3p, hsa-miR-769-5p, hsa-miR-4768-3p, hsa-miR-1827, hsa-miR-6779-5p, hsa-miR-3617-5p, hsa-miR-149-3p, hsa-miR-4717-3p, hsa-miR-484, hsa-miR-759, hsa-miR-1276, hsa-miR-7106-5p, hsa-miR-7150, hsa-miR-4421, hsa-miR-4674, hsa-miR-455-3p, hsa-miR-4797-5p,
hsa-miR-4725-5p, hsa-miR-30a-3p, hsa-miR-4684-5p, hsa-miR-3689c, hsa-miR-5699-3p, hsa-miR-3174, hsa-miR-485-5p, hsa-miR-421, hsa-miR-182-5p, hsa-miR-7160-5p, hsa-miR-6511a-5p, hsa-miR-519e-5p, hsa-miR-541-5p, hsa-miR-4701-3p, hsa-miR-6811-3p, hsa-miR-1207-5p, hsa-miR-612, hsa-miR-372-5p, hsa-miR-1257, hsa-miR-7977, hsa-miR-3190-5p, hsa-miR-6860, hsa-miR-206, hsa-miR-4437, hsa-miR-616-5p,
hsa-miR-6128, hsa-miR-155-5p, hsa-miR-6504-3p, hsa-miR-6771-3p, hsa-miR-6799-5p, hsa-miR-4284, hsa-miR-371b-5p, hsa-miR-6827-3p, hsa-miR-339-5p, hsa-miR-10b-5p, hsa-miR-4763-3p, hsa-miR-613, hsa-miR-7705, hsa-miR-3675-3p, hsa-miR-302f, hsa-miR-548as-3p, hsa-miR-1285-3p, hsa-miR-1910-3p, hsa-miR-6767-3p, hsa-miR-1238-5p, hsa-miR-4736, hsa-miR-641, hsa-miR-564, hsa-miR-582-5p, hsa-miR-6746-5p,
hsa-miR-887-5p, hsa-miR-6499-3p, hsa-miR-6516-5p, hsa-miR-136-5p, hsa-miR-652-5p, hsa-miR-4745-5p, hsa-miR-6776-5p, hsa-miR-515-5p, hsa-miR-5690, hsa-miR-4728-5p, hsa-miR-4480, hsa-miR-942-3p, hsa-miR-548c-3p, hsa-miR-4695-3p, hsa-miR-3611, hsa-miR-508-5p, hsa-miR-377-5p, hsa-miR-4779, hsa-miR-891a-3p, hsa-miR-3163, hsa-miR-30c-2-3p, hsa-miR-545-5p, hsa-miR-24-3p

microRNA set: nuclear-transcribed mRNA catabolic process, exonucleolytic, 3'-5' (GO:0034427)
